Relations of Homo sapiens CABP5 in curated interaction databases, through Pathway Commons

CABP5 interacts with ACOT11 (IntAct/BioGRID) [PMID 32296183]; ANKRD55 (IntAct/BioGRID) [PMID 32296183]; CADPS (BioGRID) [PMID 32296183]; CEP76 (IntAct/BioGRID) [PMID 25416956, 29892012, 31515488, 32296183]; CT55 (IntAct/BioGRID) [PMID 32296183]; DDIT4L (IntAct/BioGRID) [PMID 32296183]; IKZF3 (IntAct/BioGRID) [PMID 25416956, 32296183]; INCA1 (IntAct/BioGRID) [PMID 25416956, 29892012, 31515488, 32296183]; LNX1 (IntAct/BioGRID) [PMID 32296183]; LZTS2 (IntAct/BioGRID) [PMID 32296183]; MEI4 (IntAct/BioGRID) [PMID 32296183]; NME4 (IntAct/BioGRID) [PMID 32296183]; PAX4 (BioGRID) [PMID 32296183]; PPP3R1 (BioGRID) [PMID 11108966]; PSMA1 (IntAct/BioGRID) [PMID 32296183]; REL (IntAct/BioGRID) [PMID 25416956]; SDCBP (IntAct/BioGRID) [PMID 32296183]; SQOR (BioGRID) [PMID 33961781]; TCF4 (IntAct/BioGRID) [PMID 25416956, 29892012, 31515488]; TLE5 (IntAct/BioGRID) [PMID 32296183]; TNNI1 (IntAct/BioGRID) [PMID 32296183]; VPS52 (IntAct/BioGRID) [PMID 32296183]; ZBTB42 (IntAct/BioGRID) [PMID 32296183]; ZC2HC1C (IntAct/BioGRID) [PMID 32296183]; ZKSCAN4 (IntAct/BioGRID) [PMID 25416956, 31515488, 32296183].
CABP5 interacts with ZNF169 (IntAct/BioGRID) [PMID 32296183]; ZNF223 (IntAct/BioGRID) [PMID 32296183]; ZNF229 (IntAct/BioGRID) [PMID 32296183]; ZNF280A (IntAct/BioGRID) [PMID 32296183]; ZNF398 (IntAct/BioGRID) [PMID 32296183]; ZNF474 (IntAct/BioGRID) [PMID 32296183]; ZNF559 (IntAct/BioGRID) [PMID 32296183]; ZNF620 (IntAct/BioGRID) [PMID 32296183]; ZNF664 (IntAct/BioGRID) [PMID 32296183]; ZNF669 (IntAct/BioGRID) [PMID 32296183]; ZNF835 (IntAct/BioGRID) [PMID 32296183]; ZNF844 (IntAct/BioGRID) [PMID 32296183].